Organism: Rattus norvegicus
Source: Rat Genome Database disease ontology annotations
Evidence codes: ISO sequence orthology

Genes annotated directly (4):
- Acox1 (acyl-CoA oxidase 1): ISO from ClinVar PMID:25741868
- Fbn1 (fibrillin 1): ISO from ClinVar PMID:10441597; ISO from ClinVar PMID:10464652
- Tgfbr2 (transforming growth factor, beta receptor 2): ISO from OMIM; ISO from ClinVar PMID:10362519; ISO from ClinVar PMID:11212236; 1 more
- Tmpo (thymopoietin): ISO from ClinVar PMID:16247757; ISO from ClinVar PMID:18484607; ISO from ClinVar PMID:23861362

Disease: Loeys-Dietz syndrome 2
A Loeys-Dietz syndrome that has material basis in heterozygous mutation in the TGFBR2 gene on chromosome 3p24.
Identifier: DOID:0070234
Synonyms: AAT3; familial thoracic aortic aneurysm 3; LDS2; Loeys-Dietz Syndrome, Type 2; Loeys-Dietz Syndrome, Type 2b; Marfan syndrome/Loeys-Dietz syndrome/familial thoracic aortic aneurysms and dissections
Parent terms: is a Loeys-Dietz syndrome; is a thoracic aortic aneurysm
